GO term: modified amino acid catabolic process
Species: Rattus norvegicus
Database: Gene Ontology annotations
Description: The chemical reactions and pathways resulting in the breakdown of compounds derived from amino acids, organic acids containing one or more amino substituents.
Identifier: GO:0042219
Synonyms: amino acid derivative catabolic process; cellular amino acid derivative breakdown; cellular amino acid derivative catabolic process; cellular amino acid derivative catabolism; cellular amino acid derivative degradation; cellular modified amino acid breakdown
Parent terms: is a modified amino acid metabolic process; is a catabolic process
Child terms with annotated genes: amino-acid betaine catabolic process (3); phosphatidylserine catabolic process (4); glutathione catabolic process (9); folic acid-containing compound catabolic process (4); trans-4-hydroxy-L-proline catabolic process (2); prenylcysteine catabolic process (2); thyroid hormone catabolic process (3)
Aspect: biological process
Evidence codes: IDA direct assay; ISO sequence orthology; ISS sequence or structural similarity

Genes annotated directly (2):
- Ahcy (adenosylhomocysteinase): involved in, IDA PMID:11741948
- Ggact (gamma-glutamylamine cyclotransferase): involved in, ISS; ISO

Further genes annotated to more specific terms (27):
- Dio1 (iodothyronine deiodinase 1)
- Dio2 (iodothyronine deiodinase 2)
- Dio3 (iodothyronine deiodinase 3)
- Abhd12b (abhydrolase domain containing 12B)
- Aldh1l2 (aldehyde dehydrogenase 1 family, member L2)
- Dmgdh (dimethylglycine dehydrogenase)
- Prodh2 (proline dehydrogenase 2)
- Cndp2 (carnosine dipeptidase 2)
- Acadl (acyl-CoA dehydrogenase, long chain)
- Abhd16a (abhydrolase domain containing 16A, phospholipase)
- Abhd16b (abhydrolase domain containing 16B)
- Ggt7 (gamma-glutamyltransferase 7)
- Pcyox1 (prenylcysteine oxidase 1)
- Chac2 (ChaC glutathione specific gamma-glutamylcyclotransferase 2)
- Hoga1 (4-hydroxy-2-oxoglutarate aldolase 1)
- Aldh1l1 (aldehyde dehydrogenase 1 family, member L1)
- Dpep1 (dipeptidase 1)
- Aasdhppt (aminoadipate-semialdehyde dehydrogenase-phosphopantetheinyl transferase)
- Oplah (5-oxoprolinase (ATP-hydrolysing))
- Ggt5 (gamma-glutamyltransferase 5)
- Chac1 (ChaC glutathione-specific gamma-glutamylcyclotransferase 1)
- Abhd12 (abhydrolase domain containing 12, lysophospholipase)
- Ggt1 (gamma-glutamyltransferase 1)
- Bhmt (betaine-homocysteine S-methyltransferase)
- Pcyox1l (prenylcysteine oxidase 1 like)
- Mthfs (methenyltetrahydrofolate synthetase)
- Cyp3a2 (cytochrome P450, family 3, subfamily a, polypeptide 2)
